# IGR-39

Organism: Homo sapiens
Source: Enrichr library DepMap CRISPR GeneDependency CellLines 2023
Set type: genes whose CRISPR knockout reduces the fitness of a cancer cell line
Resource: https://depmap.org/

Genes (249):
KMT5B KREMEN2 H3-4 CCNF CSDE1 POC1A BICDL2 UNC50 CCDC28B CDC25B FUCA1 ANXA8L1 CNN2 VPS54 TXNRD1 PRAMEF18 LST1 OTUB1 H2BC26 ANKRD65 FZR1 ALG10B KRTAP4-3 EGLN1 ZNF236
PI4KB PXN SOCS3 LCN15 KLF10 SNRNP48 TBL1XR1 HNRNPA2B1 NME2 VEZT EXOC2 NSMCE1 UFM1 SOWAHC MZT2A MSN PGM3 FGFR1OP2 CDK6 RSAD1 MT1G DLST BLTP2 INHBE LEMD2
RSPH9 CD3D ZNF217 ANAPC13 TPRKB TNFRSF12A TMEM240 FBXO42 VPS52 EXOC8 SLMAP CTAGE9 PSTK NCKAP1 TOX4 ARPC2 CCDC90B CKS2 SRRM2 NACA2 DNM1 RHOA EEFSEC ENPP7 EAF1
LARP4 KIAA1143 KRTAP12-4 UBE2S KIF2C AKTIP H2AC25 THOC6 BRAF COG2 SSX5 TAF1D LMNA ADPRS FERMT2 ZBTB7A EHMT2 LSM14A C19orf38 DYNC1LI1 TUBG2 SLC38A2 LASP1 SAMD4B LRRC37A3
YAP1 ILK TIMM8A TUBB4B CEND1 PRDM10 VCL COP1 TFPT OR1D5 UBE2V1 RNF123 CSH2 TEAD1 ZFP69 MIOS PTMS SLC25A38 BRD1 SCNM1 CDC25A ZFC3H1 TSPYL5 ADSS2 IDH3A
RBM33 HCFC1R1 DPM3 ADAM11 FOXM1 CDK5RAP3 ITGB5 MSL1 ID3 RHOF TBC1D28 LLPH DPY19L2 RRP36 MANF MAPKAP1 BAZ1B RRAD SAP130 SPAG5 TLN1 KIF18B KRTAP10-9 NDE1 RFC1
FASN WWTR1 VOPP1 CERS2 MKRN1 UBE2Z DYNC1LI2 CTDNEP1 GTSE1 IPO5 KRAS BRI3 AKIRIN1 BMPR1A RIC8A F2R FAM168A ANKRD11 KDSR SACS CA7 CYFIP1 EIF5B CCDC6 FAAP20
TSSK3 NUTM2A NFRKB BCAR1 NUP58 CALML6 BRK1 ZDHHC18 FOXK1 KIR3DL2 MUC20 SEPHS2 XYLT2 WDR44 TIPARP UBIAD1 TUBE1 PEF1 SCG5 TRIO VTI1B HNRNPR PTPN1 TMCO6 STK11
CEP131 MT2A NAF1 ITGAV STK40 RANBP3 GGNBP2 ARF1 RICTOR SMIM3 ELMO2 ACSL3 PTK2 ATXN10 ZC3H13 ATP23 CBLL1 NFKBIE SMPD4 TMEM44 DUSP4 ELAVL1 NASP NUP35 BBLN
ABHD11 KRTAP10-1 DDA1 HIGD2A ZNF593 DET1 PDCL C17orf58 PPHLN1 PIGC VPS4A PDCL3 UQCR11 TBC1D10C SEPSECS SULT1A1 TACC3 NPEPPS RAPGEF1 LDB1 TTLL11 AVPR1A LARP1 OR4K1
